Organism: Rattus norvegicus
Source: Alliance of Genome Resources disease annotations
Evidence codes: IEA electronic annotation

Associated genes (1):
- Nanos1 (nanos C2HC-type zinc finger 1): implicated via orthology, IEA based on NANOS1 (Hsa)

Disease: spermatogenic failure 12
A spermatogenic failure that is characterized by autosomal dominant inheritance of azoospermia or severe oligoasthenoteratozoospermia and in some cases a Sertolic cell-only phenotype that has material basis in heterozygous mutation in the NANOS1 gene on chromosome 10q26.
Identifier: DOID:0070171
Synonyms: NANOS1-RELATED DISORDER; SPGF12
Parent terms: is a autosomal dominant disease; is a spermatogenic failure
